Disease: extranodal marginal zone lymphoma of mucosa-associated lymphoid tissue
Species: Drosophila melanogaster
Database: Alliance of Genome Resources disease annotations
Description: A marginal zone B-cell lymphoma that has material basis in mucosal tissue involved in antibody production.
Identifier: DOID:0050909
Synonyms: LYMPHOMA, MUCOSA-ASSOCIATED LYMPHOID TYPE; Lymphoma of Mucosa Associated Lymphoid Tissue; MALT lymphoma; MALT lymphoma of the dura; MALT LYMPHOMA, SOMATIC; mucosa associated lymphoid tissue lymphoma
Parent terms: is a marginal zone lymphoma
Evidence codes: IEA electronic annotation

Associated genes (2):
- Diap1 (Death-associated inhibitor of apoptosis 1): implicated via orthology, IEA based on BIRC3 (Hsa)
- Diap2 (Death-associated inhibitor of apoptosis 2): implicated via orthology, IEA based on BIRC3 (Hsa)
